# Collecting duct cells, Kidney

Organism: Mus musculus
Source: singleCellBase
Tissue: Kidney

Markers, PMID 32970632 (3):
- Atp6v1g3 (ATPase, H+ transporting, lysosomal V1 subunit G3)
- Tmem213 (transmembrane protein 213)
- Sfc26a4

Markers, PMID 32970632 (1):
- Hsd11b2 (hydroxysteroid 11-beta dehydrogenase 2)

Markers, PMID 32970632 (2):
- Agp2 (anti gp70 immune complex 2)
- Hsd11b2 (hydroxysteroid 11-beta dehydrogenase 2)

Markers, PMID 33420268 (1):
Upk1b

Subtypes: Collecting duct-3; Collecting duct-2; Collecting duct-1; Collecting duct root cells
Papers: Single cell transcriptomics of Mouse kidney transplants reveals a myeloid cell pathway for transplant rejection | Single cell RNA sequencing uncovers cellular developmental sequences and novel potential intercellular communications in embryonic kidney
